Organism: Arabidopsis thaliana
Source: Gene Ontology annotations
Aspect: biological process
Evidence codes: IDA direct assay; IEA electronic annotation; IMP mutant phenotype

Genes annotated directly (5):
- AT2G32760 (UV radiation resistance-associated protein): acts upstream of or within, IDA PMID:29184027
- AT3G31960 (miscRNA): involved in, IEA
- AT5G04920 (EAP30/Vps36 family protein): acts upstream of or within, IMP PMID:27879389
- VPS22 (EAP30/Vps36 family protein): involved in, IEA
- VPS25 (E2F/DP family winged-helix DNA-binding domain-containing protein): involved in, IEA

Further genes annotated to more specific terms (30):
- AMSH1 (associated molecule with the SH3 domain of STAM 1)
- AMSH2 (associated molecule with the SH3 domain of STAM 2)
- AMSH3 (associated molecule with the SH3 domain of STAM 3)
- AT1G06210 (ENTH/VHS/GAT family protein)
- AT1G15130 (Endosomal targeting BRO1-like domain-containing protein)
- AT1G21380 (Target of Myb protein 1)
- AT1G76970 (Target of Myb protein 1)
- AT2G38410 (ENTH/VHS/GAT family protein)
- AT3G08790 (ENTH/VHS/GAT family protein)
- AT4G32760 (ENTH/VHS/GAT family protein)
- AT5G01760 (ENTH/VHS/GAT family protein)
- AT5G16880 (Target of Myb protein 1)
- AT5G63640 (ENTH/VHS/GAT family protein)
- EXT-like (hydroxyproline-rich glycoprotein family protein)
- GN (sec7 domain-containing protein)
- SNF7.1 (SNF7 family protein)
- SNF7.2 (SNF7 family protein)
- VPS2.1 (SNF7 family protein)
- VPS2.2 (SNF7 family protein)
- VPS2.3 (vacuolar protein sorting-associated protein 2.3)
- VPS20.1 (SNF7 family protein)
- VPS20.2 (vacuolar protein sorting-associated protein 20.2)
- VPS24.1 (SNF7 family protein)
- VPS24.2 (SNF7 family protein)
- VPS28-1 (vacuolar protein sorting-associated protein-like protein)
- VPS28-2 (Vacuolar protein sorting-associated protein VPS28 family protein)
- VPS46.1 (vacuolar protein sorting 46.1)
- VPS46.2 (SNF7 family protein)
- VPS60.1 (SNF7 family protein)
- VPS60.2 (SNF7 family protein)

GO term: multivesicular body sorting pathway
A vesicle-mediated transport process in which transmembrane proteins are ubiquitylated to facilitate their entry into luminal vesicles of multivesicular bodies (MVBs); upon subsequent fusion of MVBs with lysosomes or vacuoles, the cargo proteins are degraded.
Identifier: GO:0071985
Parent terms: is a vesicle-mediated transport
Child terms with annotated genes: endosome transport via multivesicular body sorting pathway (34)
